Set: PMC7672319-mmc2.xlsx-Stemness MSigDB62sel gmx-KORKOLA CORRELATED WITH POU5F1 POU5F1
Species: Homo sapiens
Database: Enrichr library Rummagene transcription factors
Study: PMC7672319
Set type: gene sets mined from supplementary tables of open-access papers
Resource: https://rummagene.com/

Genes (35):
AEN CBR3 DND1 DPPA3 DPPA4 DPPA5 ETV4 FRAT2 KLRG2 L1TD1 MYBL2 NANOG NANOGP1 NANOGP8 NLRP2 NLRP7 PHC1 PIM2 POU5F1 POU5F1B RAB15 SLC25A16 SOX15 SUSD2 TEAD4
TENT5B TFAP2C TFCP2L1 UPP1 USP28 UTF1 VSIG10 ZFP42 ZNF296 ZYG11A
